uba5
Homo sapiens, Harmonizome dataset GeneRIF Biological Term Annotations

ubiquitin-like modifier activating enzyme 5. This gene encodes a member of the E1-like ubiquitin-activating enzyme family. This protein activates ubiquitin-fold modifier 1, a ubiquitin-like post-translational modifier protein, via the formation of a high-energy thioester bond. Two alternatively spliced transcript variants encoding distinct isoforms have been found for this gene. A pseudogene located on chromosome 1 has also been identified. [provided by RefSeq, Jul 2008] (NCBI Entrez Gene Database, 79876)

Set type: biological term
Association: gene-biological term associations from literature-supported statements describing functions of genes
Measurement: association by literature curation

Genes (3):
- UBA5 (ubiquitin like modifier activating enzyme 5)
- UFC1 (ubiquitin-fold modifier conjugating enzyme 1)
- UFM1 (ubiquitin fold modifier 1)
